Organism: Homo sapiens
Source: Harmonizome dataset DisGeNET Gene-Disease Associations
Set type: disease
Association: gene-disease associations curated from genetic association studies
Measurement: genetic association by data aggregation from genome-wide association and other genetic association studies

Genes (17):
- AIPL1 (AIP like 1 HSP90 co-chaperone)
- BEST1 (bestrophin 1)
- C1QTNF5 (C1q and TNF related 5)
- GNAT1 (G protein subunit alpha transducin 1)
- GUCA1A (guanylate cyclase activator 1A)
- HKDC1 (hexokinase domain containing 1)
- HTRA1 (HtrA serine peptidase 1)
- KCNJ13 (potassium inwardly rectifying channel subfamily J member 13)
- MFRP (membrane frizzled-related protein)
- NRG4 (neuregulin 4)
- PRPF8 (pre-mRNA processing factor 8)
- RPE65 (retinoid isomerohydrolase RPE65)
- RPGR (retinitis pigmentosa GTPase regulator)
- TIMP3 (TIMP metallopeptidase inhibitor 3)
- TNF (tumor necrosis factor)
- UNC119 (unc-119 lipid binding chaperone)
- USH2A (usherin)

Set: Late-Onset Retinal Degeneration (Disorder)
Link: https://www.disgenet.org/browser/0/1/0/C1854065
